sphingolipid activator protein activity
Mus musculus, Gene Ontology annotations

Any of a group of peptide cofactors of enzymes for the lysosomal degradation of sphingolipids. They stimulate various enzymes, including glucosylceramidase, galactosylceramidase, cerebroside-sulfatase, alpha-galactosidase, beta-galactosidase, and sphingomyelin phosphodiesterase.

Identifier: GO:0030290
Parent terms: is a enzyme activator activity
Aspect: molecular function
Evidence codes: ISO sequence orthology

Genes annotated directly (1):
- Psap (prosaposin): enables, ISO
